# lipoate biosynthetic process

Organism: Danio rerio
Source: Gene Ontology annotations
Aspect: biological process
Evidence codes: IBA biological aspect of ancestor; IEA electronic annotation

The chemical reactions and pathways resulting in the formation of lipoate, 1,2-dithiolane-3-pentanoate, the anion derived from lipoic acid.

Genes annotated directly (1):
- lias (lipoic acid synthetase): involved in, IEA; IBA

Identifier: GO:0009107
Synonyms: lipoate anabolism; lipoate biosynthesis; lipoate formation; lipoate synthesis; lipoic acid anabolism; lipoic acid biosynthesis
Parent terms: is a fatty acid biosynthetic process; is a lipoate metabolic process; is a sulfur compound biosynthetic process
